Organism: Mus musculus
Source: Alliance of Genome Resources disease annotations
Evidence codes: IEA electronic annotation; TAS traceable author statement

Associated genes (1):
- Gyg1 (glycogenin 1): implicated, TAS (Gyg1<tm1a(KOMP)Wtsi>) PMID:33219378 | implicated via orthology, IEA based on GYG1 (Hsa)

Disease: glycogen storage disease XV
A glycogen storage disease characterized by muscle weakness and cardiac abnormalities caused and has material basis in mutation in the GYG1 gene that encodes glycogenin-1.
Identifier: DOID:0050579
Synonyms: glycogenin deficiency; glycogen storage disease 15; glycogen storage disease type XV; glycogen storage disease with severe cardiomyopathy due to glycogenin deficiency; GSD15; GSD XV
Parent terms: is a autosomal recessive disease; is a glycogen storage disease
